microRNA: mmu-miR-7219-5p
Species: Mus musculus
Database: DIANA-TarBase v9

Targets supported by HITS-CLIP (14):
- Cd200r1 (CD200 receptor 1)
- Sik2 (salt inducible kinase 2)
- Polr1b (polymerase (RNA) I polypeptide B)
- Acadm (acyl-Coenzyme A dehydrogenase, medium chain)
- Krt14 (keratin 14)
- Rnf145 (ring finger protein 145)
- Atf6 (activating transcription factor 6)
- Atp5f1a (ATP synthase F1 subunit alpha)
- Tsc22d2 (TSC22 domain family, member 2)
- Slc38a2 (solute carrier family 38, member 2)
- Lig3 (ligase III, DNA, ATP-dependent)
- Ckap5 (cytoskeleton associated protein 5)
- Phactr2 (phosphatase and actin regulator 2)
- Tgfbr1 (transforming growth factor, beta receptor I)
